Disease: acromesomelic dysplasia 1, Maroteaux type
Species: Homo sapiens
Database: GenCC gene-disease validity submissions
Identifier: MONDO:0011275

Genes (1):
- NPR2 (natriuretic peptide receptor 2): definitive (autosomal recessive, Ambry Genetics); strong (autosomal recessive, Labcorp Genetics (formerly Invitae)) PMID:15146390; supportive (autosomal recessive, Orphanet) PMID:15146390 PMID:22691581; definitive (autosomal recessive, G2P) PMID:15146390; 1 more
